# GABA-A receptor activity

Organism: Canis lupus familiaris
Source: Gene Ontology annotations
Aspect: molecular function
Evidence codes: IBA biological aspect of ancestor; IEA electronic annotation

Combining with the amino acid gamma-aminobutyric acid (GABA, 4-aminobutyrate) to initiate a change in cell activity. GABA-A receptors function as chloride channels.

Genes annotated directly (2):
- GABRA6 (gamma-aminobutyric acid type A receptor subunit alpha6): enables, IEA
- GABRR2 (gamma-aminobutyric acid type A receptor subunit rho2): enables, IEA

Genes annotated directly: contributes to, IBA | enables, IEA (9):
GABRA1, GABRA2, GABRA3, GABRA4, GABRA5, GABRE, GABRG1, GABRG2, GABRG3

Genes annotated directly: enables, IEA; IBA (6):
GABRP GABRB1 GABRB3 GABRD GABRQ GABRB2

Identifier: GO:0004890
Synonyms: ionotropic GABA receptor activity
Parent terms: is a GABA receptor activity
